GO term: rRNA small subunit aminocarboxypropyltransferase activity
Species: Canis lupus familiaris
Database: Gene Ontology annotations
Description: Catalysis of the reaction: N1-methylpseudouridine in small subunit rRNA + S-adenosyl-L-methionine = H+ + N1-methyl-N3-[(3S)-3-amino-3-carboxypropyl]pseudouridine in small subunit rRNA + S-methyl-5'-thioadenosine.
Identifier: GO:0106388
Parent terms: is a transferase activity, transferring alkyl or aryl (other than methyl) groups; is a catalytic activity, acting on a rRNA
Aspect: molecular function
Evidence codes: IBA biological aspect of ancestor; IEA electronic annotation

Genes annotated directly (1):
- TSR3 (TSR3 ribosome maturation factor): enables, IEA; IBA
